GDF15-GFRAL signaling pathway
Gallus gallus, Gene Ontology annotations

The series of molecular signals initiated by GDF15 binding to GFRAL coreceptor, triggering RET autophosphorylation and activation, in response to stress.

Identifier: GO:0160144
Parent terms: is a cellular response to stress; is a glial cell-derived neurotrophic factor receptor signaling pathway
Aspect: biological process
Evidence codes: IBA biological aspect of ancestor; IEA electronic annotation

Genes annotated directly (2):
- RET (ret proto-oncogene): involved in, IEA
- GDF15 (growth differentiation factor 15): involved in, IBA
